# parenteral

Organism: Homo sapiens
Source: Harmonizome dataset GeneRIF Biological Term Annotations
Set type: biological term
Association: gene-biological term associations from literature-supported statements describing functions of genes
Measurement: association by literature curation

Genes (12):
CCND1, IL4R, NOD2, ALB, HMOX1, CCL2, CD209, ATP7A, FGF23, GCG, INS, LCN2
